microRNA set: GO0042059 negative regulation of epidermal growth factor receptor signaling pathway
Species: Homo sapiens
Database: miEAA, miRWalk GO mature

microRNAs (93):
hsa-miR-608, hsa-miR-124-3p, hsa-miR-1229-3p, hsa-miR-331-3p, hsa-miR-877-5p, hsa-miR-106b-5p, hsa-miR-324-3p, hsa-miR-186-5p, hsa-miR-148a-3p, hsa-let-7c-5p, hsa-miR-20a-5p, hsa-miR-744-5p, hsa-miR-1226-3p, hsa-miR-30b-5p, hsa-miR-1224-5p, hsa-miR-542-5p, hsa-miR-26a-5p, hsa-miR-29b-3p, hsa-miR-17-5p, hsa-miR-133a-3p, hsa-miR-92a-3p, hsa-miR-18a-5p, hsa-miR-330-3p, hsa-miR-21-5p, hsa-miR-378a-3p,
hsa-miR-24-3p, hsa-miR-30c-5p, hsa-miR-296-3p, hsa-miR-335-5p, hsa-let-7b-5p, hsa-miR-93-5p, hsa-miR-301b-3p, hsa-miR-125a-3p, hsa-miR-215-5p, hsa-miR-615-3p, hsa-miR-1-3p, hsa-miR-16-5p, hsa-miR-128-3p, hsa-miR-7-5p, hsa-miR-4326, hsa-miR-328-3p, hsa-miR-181b-5p, hsa-miR-221-3p, hsa-miR-338-3p, hsa-miR-423-5p, hsa-miR-296-5p, hsa-miR-27a-3p, hsa-miR-99a-3p, hsa-miR-1914-5p, hsa-miR-98-5p,
hsa-miR-137-3p, hsa-miR-133b, hsa-miR-1287-5p, hsa-miR-181a-5p, hsa-miR-503-5p, hsa-miR-760, hsa-miR-29c-3p, hsa-miR-100-5p, hsa-miR-375-3p, hsa-miR-92a-1-5p, hsa-miR-92b-3p, hsa-miR-155-5p, hsa-miR-532-3p, hsa-miR-195-5p, hsa-miR-29a-3p, hsa-miR-218-5p, hsa-miR-320a-3p, hsa-miR-3615, hsa-miR-15b-5p, hsa-miR-99a-5p, hsa-miR-93-3p, hsa-miR-484, hsa-miR-216a-5p, hsa-miR-34a-5p, hsa-miR-185-5p,
hsa-miR-320b, hsa-miR-877-3p, hsa-miR-19b-3p, hsa-miR-769-3p, hsa-miR-148b-5p, hsa-miR-224-5p, hsa-miR-31-5p, hsa-miR-433-3p, hsa-let-7a-5p, hsa-miR-192-5p, hsa-miR-26b-5p, hsa-miR-423-3p, hsa-miR-23b-3p, hsa-miR-30a-5p, hsa-miR-146a-5p, hsa-let-7e-5p, hsa-miR-18a-3p, hsa-miR-103a-3p
